GO term: olfactory bulb axon guidance
Species: Mus musculus
Database: Gene Ontology annotations
Description: The process in which the migration of an axon growth cone of a neuron in the olfactory bulb is directed to its target in the brain in response to a combination of attractive and repulsive cues.
Identifier: GO:0071678
Synonyms: olfactory bulb axon pathfinding
Parent terms: is a axon guidance
Aspect: biological process
Evidence codes: IMP mutant phenotype

Genes annotated directly (1):
- Bcl11b (B cell leukemia/lymphoma 11B): acts upstream of or within, IMP PMID:21752992
